Curated Gene Ontology annotations of one organism
Evidence codes: ISS sequence or structural similarity

glutathione transferase activity (molecular function, GO:0004364)
- P30114 (Glutathione S-transferase class-mu 28 kDa isozyme): enables, ISS

Organism: Schistosoma bovis
